Organism: Homo sapiens
Source: miEAA, miRTarBase mature

microRNAs (17):
hsa-miR-331-3p, hsa-miR-6741-3p, hsa-miR-4772-3p, hsa-miR-6810-3p, hsa-miR-92a-3p, hsa-miR-146a-5p, hsa-miR-3689d, hsa-miR-6801-3p, hsa-miR-4284, hsa-miR-192-5p, hsa-miR-6890-3p, hsa-miR-1304-3p, hsa-miR-4638-5p, hsa-miR-215-5p, hsa-miR-1307-3p, hsa-miR-6819-3p, hsa-miR-4695-3p

microRNA set: CDKN3
